# phenylalanyl-tRNA aminoacylation

Organism: Dictyostelium discoideum
Source: Gene Ontology annotations
Aspect: biological process
Evidence codes: IBA biological aspect of ancestor; IEA electronic annotation; ISS sequence or structural similarity

The process of coupling phenylalanine to phenylalanyl-tRNA, catalyzed by phenylalanyl-tRNA synthetase. The phenylalanyl-tRNA synthetase is a class-II synthetase. However, unlike other class II enzymes, The activated amino acid is transferred to the 2'-OH group of a phenylalanine-accepting tRNA. The 2'-O-aminoacyl-tRNA will ultimately migrate to the 3' position via transesterification.

Genes annotated directly (3):
- mpheS (phenylalanine-tRNA ligase): acts upstream of or within, ISS | involved in, ISS; IBA
- pheSA (phenylalanine-tRNA ligase, alpha subunit): acts upstream of or within, ISS | involved in, IEA; IBA
- pheSB (phenylalanine-tRNA ligase, beta subunit): acts upstream of or within, ISS | involved in, IEA; IBA

Identifier: GO:0006432
Parent terms: is a tRNA aminoacylation for protein translation
